Set: takayasu
Species: Homo sapiens
Database: Harmonizome dataset GeneRIF Biological Term Annotations
Set type: biological term
Association: gene-biological term associations from literature-supported statements describing functions of genes
Measurement: association by literature curation

Genes (12):
MMP2 TNF EDN1 MTHFR IL12B MMP3 HLA-B HLA-A MYD88 HLA-DPB1 MMP9 PTX3
